Organism: Homo sapiens
Source: Rat Genome Database disease ontology annotations (part 2 of 2)
Evidence codes: EXP inferred from experiment; IAGP association of genotype and phenotype; IEP expression pattern; IMP mutant phenotype; ISO sequence orthology

Genes annotated directly, continued:
- CITED2 (Cbp/p300 interacting transactivator with ED-rich tail 2): IAGP from ClinVar PMID:25741868
- FGFR3: IAGP from ClinVar PMID:10053006; IAGP from ClinVar PMID:10215410; IAGP from ClinVar PMID:15863034; 4 more
- CNOT3: IAGP from ClinVar PMID:25741868
- BRF1: IAGP from ClinVar; IAGP from ClinVar PMID:25561519
- YARS1: IAGP from ClinVar PMID:25741868
- PHKB: IAGP from ClinVar PMID:16199547
- BRCA2: IAGP from ClinVar PMID:11802209
- KIF1A: IAGP from ClinVar; IAGP from ClinVar PMID:25265257; IAGP from ClinVar PMID:25741868
- CC2D1A: IAGP from ClinVar PMID:25741868
- LRRC8A: IAGP from ClinVar PMID:25741868
- KANSL1: IAGP from ClinVar PMID:24056718
- NPR2: IAGP from ClinVar; IAGP from ClinVar PMID:15146390; IAGP from ClinVar PMID:25741868; 1 more
- PCDH19: IAGP from ClinVar PMID:25741868
- POGZ: IAGP from ClinVar PMID:25533962
- OSGEP: IAGP from ClinVar PMID:25741868
- CHRNB2: IAGP from ClinVar PMID:26467025
- POLD1: IAGP from ClinVar PMID:25741868
- RIT1 (Ras like without CAAX 1): IAGP from ClinVar PMID:23791108; IAGP from ClinVar PMID:24033266
- TTN: IAGP from ClinVar PMID:17576681; IAGP from ClinVar PMID:25741868
- BMPER: IAGP from ClinVar PMID:25741868
- AFG2A: IAGP from ClinVar; IAGP from ClinVar PMID:25741868
- VARS2: IAGP from ClinVar PMID:12345; IAGP from ClinVar PMID:25741868
- MCUB: IAGP from ClinVar PMID:25741868
- GATM: IAGP from ClinVar PMID:25741868
- GSTK1: treatment, ISO PMID:24285747
- POMC: IAGP from ClinVar PMID:28492532
- UBE3B: IAGP from ClinVar PMID:23687348
- AUTS2 (activator of transcription and developmental regulator AUTS2): IAGP from ClinVar PMID:25205402
- ANKH: IAGP from ClinVar PMID:25741868
- KIF22: IAGP from ClinVar PMID:22152677
- GCK: IAGP from ClinVar PMID:27269892
- KLHL15: IAGP from ClinVar PMID:25741868
- ATP1A3: IAGP from ClinVar; IAGP from ClinVar PMID:14499619; IAGP from ClinVar PMID:15260953
- RAG1: IAGP from ClinVar PMID:11133745
- COL9A1: IAGP from ClinVar PMID:28492532
- RNF31: IAGP from ClinVar; IAGP from ClinVar PMID:28492532
- SACS: IAGP from ClinVar PMID:18465152
- SCAPER: IAGP from ClinVar PMID:25741868
- IGF1: IMP PMID:20668042; ISO PMID:20102388
- PQBP1: IAGP from ClinVar PMID:21267006; IAGP from ClinVar PMID:25741868
- SLC2A1: IAGP from ClinVar PMID:23280796; IAGP from ClinVar PMID:25741868
- TRAF7 (TNF receptor associated factor 7): IAGP from ClinVar; IAGP from ClinVar PMID:25741868
- FAM111B: IAGP from ClinVar PMID:25741868
- FAM111A (FAM111 trypsin like peptidase A): IAGP from ClinVar; IAGP from ClinVar PMID:25741868
- KCNV2: IAGP from ClinVar PMID:17896311
- MLYCD: IAGP from ClinVar PMID:28492532
- PRKG2: ISO PMID:15466490; ISO PMID:19149413
- MAP2K1: IAGP from ClinVar PMID:12370306
- ALS2: IAGP from ClinVar PMID:25741868
- COL6A2: IAGP from ClinVar PMID:15689448
- MTO1: IAGP from ClinVar PMID:22608499
- CAMK2A: IAGP from ClinVar PMID:25741868
- KDM5B: IAGP from ClinVar PMID:25741868
- EVC2: IAGP from ClinVar PMID:10700184; IAGP from ClinVar PMID:25741868
- EZH1: IAGP from ClinVar PMID:25741868
- PNPO: IAGP from ClinVar PMID:17216302
- TSHR: ISO PMID:29507327
- SNCB: IAGP from ClinVar PMID:15365127
- KMT2E: IAGP from ClinVar PMID:25741868
- HERC1 (HECT and RLD domain containing E3 ubiquitin protein ligase family member 1): IAGP from ClinVar; IAGP from ClinVar PMID:28492532
- CANT1: IAGP from ClinVar PMID:25741868
- LARP7: IAGP from ClinVar PMID:25741868
- STK11: IAGP from ClinVar PMID:25741868
- LMBRD2: IAGP from ClinVar PMID:25741868
- LMNA: IAGP from ClinVar PMID:10908904
- LRBA: IAGP from ClinVar PMID:25741868
- IQSEC2: IAGP from ClinVar PMID:25741868
- GATA3: IAGP from ClinVar PMID:25741868
- QRICH1: IAGP from ClinVar PMID:25741868
- FBXW4 (F-box and WD repeat domain containing 4): IAGP from ClinVar PMID:12974740
- TRIOBP (TRIO and F-actin binding protein): IAGP from ClinVar; IAGP from ClinVar PMID:24033266
- ASS1: IAGP from ClinVar PMID:35433176
- NBAS (NBAS subunit of NRZ tethering complex): IAGP from ClinVar PMID:25741868
- PHEX: IAGP from ClinVar PMID:25741868
- SET: IAGP from ClinVar PMID:25741868
- PUS7: IAGP from ClinVar PMID:25741868
- SLITRK4: IAGP from ClinVar PMID:25741868
- NEB: IAGP from ClinVar PMID:25741868
- TUBA1A: IAGP from ClinVar PMID:25741868
- FOXG1 (forkhead box G1): IAGP from ClinVar PMID:1356269; IAGP from ClinVar PMID:19578037
- ACTA2: IAGP from ClinVar PMID:25741868
- WAC: IAGP from ClinVar PMID:25741868
- LZTR1: IAGP from ClinVar; IAGP from ClinVar PMID:24362817; IAGP from ClinVar PMID:25741868
- SMC1A: IAGP from ClinVar; IAGP from ClinVar PMID:17273969
- CREBBP (CREB binding lysine acetyltransferase): IAGP from ClinVar; IAGP from ClinVar PMID:16757948; IAGP from ClinVar PMID:18414213; 1 more
- RNU6ATAC: IAGP from ClinVar PMID:25741868; IAGP from ClinVar PMID:38484052
- ECEL1: IAGP from ClinVar PMID:23261301; IAGP from ClinVar PMID:25741868; IAGP from ClinVar PMID:28492532
- EPG5: IAGP from ClinVar PMID:25741868
- KCNA2: IAGP from ClinVar PMID:28492532
- ARMC9: IAGP from ClinVar PMID:25741868
- STT3A: IAGP from ClinVar PMID:25741868
- TBX19: IAGP from ClinVar PMID:25741868
- MYO15A: IAGP from ClinVar PMID:24033266
- TANGO2: IAGP from ClinVar PMID:25741868
- COL7A1: IAGP from ClinVar PMID:12787275; IAGP from ClinVar PMID:16971478; IAGP from ClinVar PMID:25741868
- ATP13A2: IAGP from ClinVar PMID:25741868
- TANC2: IAGP from ClinVar PMID:25741868
- HAPLN1: EXP from CTD PMID:9988279; ISO PMID:9988279
- SHANK3: IAGP from ClinVar PMID:25188300
- SALL1: IAGP from ClinVar PMID:28492532
- GNAI2: IAGP from ClinVar PMID:35101336
- PIGO: IAGP from ClinVar PMID:25741868
- HNRNPU: IAGP from ClinVar; IAGP from ClinVar PMID:25741868
- PLK4: EXP from CTD PMID:25344692
- NF1 (neurofibromin 1): IAGP from ClinVar PMID:10336779; IAGP from ClinVar PMID:10677298; IAGP from ClinVar PMID:10712197; 2 more
- PKP2: IAGP from ClinVar PMID:15489853
- PRSS12: IAGP from ClinVar PMID:25741868
- DNMT3B: IAGP from ClinVar PMID:10588719
- TRRAP: IAGP from ClinVar PMID:25741868; IAGP from ClinVar PMID:28492532
- DNAJC21 (DnaJ heat shock protein family (Hsp40) member C21): IAGP from ClinVar PMID:25741868
- FBN1: IAGP from ClinVar PMID:19012347; IAGP from ClinVar PMID:21683322
- ZC4H2: IAGP from ClinVar PMID:25741868
- GYS2: IAGP from ClinVar; IAGP from ClinVar PMID:28492532
- IKBKG: IAGP from ClinVar PMID:25741868
- PROKR2: IAGP from ClinVar PMID:20022991
- FOXP1 (forkhead box P1): IAGP from ClinVar PMID:25741868
- BICD2: IAGP from ClinVar PMID:23664116
- MT-CO1: IAGP from ClinVar PMID:15647368
- ACADVL: IAGP from ClinVar PMID:14517516
- ACAN: IAGP from ClinVar PMID:16080123; IAGP PMID:24762113; IAGP PMID:25741789; 6 more
- TMEM184B: IAGP from ClinVar PMID:25741868
- XRCC4: IAGP from ClinVar PMID:25741868
- NXN: IAGP from ClinVar PMID:25741868
- GRIN2B: IAGP from ClinVar PMID:25741868
- LRSAM1: IAGP from ClinVar PMID:25741868
- KCTD7: IAGP from ClinVar PMID:22606975; IAGP from ClinVar PMID:25741868
- OTC: IAGP from ClinVar PMID:25741868
- MAPK1: IAGP from ClinVar PMID:25741868
- H3-3A: IAGP from ClinVar; IAGP from ClinVar PMID:25741868
- AGO2: IAGP from ClinVar; IAGP from ClinVar PMID:25741868
- WNT5A: IAGP from ClinVar PMID:25741868
- EXOSC9: IAGP from ClinVar PMID:25741868
- RAD51: IAGP from ClinVar PMID:25741868
- ERF: IAGP from ClinVar; IAGP from ClinVar PMID:25741868
- TRPS1: IAGP from ClinVar; IAGP from ClinVar PMID:25741868
- GATA6: IAGP from ClinVar PMID:25741868
- ALMS1: IAGP from ClinVar PMID:25741868
- MYH9: IAGP from ClinVar; IAGP from ClinVar PMID:25741868
- DSTYK: IAGP from ClinVar PMID:27657687
- LONP1: IAGP from ClinVar PMID:25741868
- SDHA: IAGP from ClinVar PMID:28492532
- TPM2: IAGP from ClinVar PMID:22832343
- CDK13: IAGP from ClinVar PMID:25741868
- KRAS: IAGP from ClinVar PMID:16474405; IAGP from ClinVar PMID:20147967; IAGP from ClinVar PMID:25741868
- PRKAR1A: IAGP from ClinVar PMID:21651393
- MBTPS2: IAGP from ClinVar PMID:28492532
- ALPL: IAGP from ClinVar PMID:25741868
- USH2A: IAGP from ClinVar PMID:10729113
- IFT81: IAGP from ClinVar PMID:25741868; IAGP from ClinVar PMID:28492532
- CSNK2A1: IAGP from ClinVar PMID:11574463; IAGP from ClinVar PMID:25741868
- HAAO: IAGP from ClinVar PMID:25741868
- TLR9: IAGP from ClinVar PMID:32641753
- NEU1: IAGP from ClinVar PMID:10767332
- NOTCH2: IAGP from ClinVar PMID:19445024; IAGP from ClinVar PMID:25741868
- NUSAP1 (nucleolar and spindle associated protein 1): IAGP from ClinVar PMID:25741868
- TGFB1 (transforming growth factor beta 1): IAGP from ClinVar PMID:10973241
- TCF4: IAGP from ClinVar PMID:16199547; IAGP from ClinVar PMID:25741868
- COL1A1: IAGP from ClinVar PMID:25741868
- KMT2D: IAGP from ClinVar; IAGP from ClinVar PMID:21280141; IAGP from ClinVar PMID:25741868
- DYRK1A: IAGP from ClinVar; IAGP from ClinVar PMID:24088041; IAGP from ClinVar PMID:25167861; 2 more
- KDM3B: IAGP from ClinVar PMID:25741868
- PMP22: IAGP from ClinVar PMID:10399754
- DYNC2H1 (dynein cytoplasmic 2 heavy chain 1): IAGP from ClinVar; IAGP from ClinVar PMID:23339108
- FBN2 (fibrillin 2): IAGP from ClinVar PMID:30311386
- KIF7 (kinesin family member 7): IAGP from ClinVar PMID:19666503
- KCNQ2: IAGP from ClinVar PMID:12742592; IAGP from ClinVar PMID:23934111; IAGP from ClinVar PMID:25741868
- CCN2: ISO PMID:11237711
- ZMYND11: IAGP from ClinVar PMID:25217958
- RYR3: IAGP from ClinVar PMID:28492532
- SPTAN1: IAGP from ClinVar PMID:25741868; IAGP from ClinVar PMID:28492532
- RSPRY1: IAGP from ClinVar PMID:25741868
- FGFR2 (fibroblast growth factor receptor 2): IAGP from ClinVar PMID:16418739
- SCN3A: IAGP from ClinVar PMID:28492532
- PRMT9: IAGP from ClinVar PMID:25741868
- PKD1: IAGP from ClinVar PMID:11967008
- FASLG: IAGP from ClinVar PMID:28492532
- AGO1 (argonaute RISC component 1): IAGP from ClinVar PMID:25741868
- MYO7A: IAGP from ClinVar PMID:25741868
- SON: IAGP from ClinVar PMID:25741868
- ANKRD11: IAGP from ClinVar; IAGP from ClinVar PMID:17576681; IAGP from ClinVar PMID:21782149; 4 more
- TUBB4A: IAGP from ClinVar PMID:24526230
- SOX5: IAGP from ClinVar PMID:25741868
- PUF60: IAGP from ClinVar; IAGP from ClinVar PMID:18059478; IAGP from ClinVar PMID:25741868
- LRP2: IAGP from ClinVar; IAGP from ClinVar PMID:25741868
- NPTN: IAGP from ClinVar PMID:25741868
- AFF3: IAGP from ClinVar PMID:25741868
- TBCE: IAGP PMID:12389028
- XPO1: IAGP from ClinVar PMID:25741868
- IARS2: IAGP from ClinVar PMID:25741868
- GNAS: IAGP from ClinVar PMID:10980525; IAGP from ClinVar PMID:11600516; IAGP from ClinVar PMID:11784876; 3 more
- EXTL3: IAGP from ClinVar PMID:25741868
- RAF1: IAGP from ClinVar PMID:17603482
- CACNA1G: IAGP from ClinVar PMID:25741868
- SCUBE3: IAGP from ClinVar PMID:25741868
- IDS: IAGP from ClinVar PMID:10215411; IAGP from ClinVar PMID:11858372
- USP9X: IAGP from ClinVar PMID:24607389; IAGP from ClinVar PMID:25741868; IAGP from ClinVar PMID:28492532
- PTPN11: IAGP from ClinVar PMID:11704759; IAGP from ClinVar PMID:11992261; IAGP from ClinVar PMID:22465605; 1 more
- SMARCA2 (SWI/SNF related BAF chromatin remodeling complex subunit ATPase 2): IAGP from ClinVar PMID:22366787
- PTDSS1: IAGP from ClinVar PMID:25741868
- DDX41: IAGP from ClinVar PMID:25741868
- DPYD: IAGP from ClinVar PMID:10071185
- PCSK1: ISO PMID:12145326
- TMEM208: IAGP from ClinVar PMID:25741868
- FKTN: IAGP from ClinVar PMID:10545611
- MEFV: IAGP from ClinVar PMID:10090880
- TSC2 (TSC complex subunit 2): IAGP from ClinVar PMID:25741868
- RNASEH2B: IAGP from ClinVar PMID:16845400
- DHTKD1: IAGP from ClinVar PMID:25741868
- EHMT1: IAGP from ClinVar PMID:25741868
- KIF11: IAGP from ClinVar PMID:25741868
- CLN8: IAGP from ClinVar PMID:28492532
- PITX1: IAGP from ClinVar PMID:25741868
- NAA15: IAGP from ClinVar; IAGP from ClinVar PMID:25741868
- KIF5B: IAGP from ClinVar; IAGP from ClinVar PMID:25741868
- LOXHD1 (lipoxygenase homology PLAT domains 1): IAGP from ClinVar PMID:24033266
- SLC35A2: IAGP from ClinVar PMID:25741868
- DNMT3A: EXP from CTD PMID:30478443; IAGP from ClinVar
- ARSL: IAGP from ClinVar PMID:16199547; IAGP from ClinVar PMID:17576681; IAGP from ClinVar PMID:25741868
- KCNA1: IAGP from ClinVar PMID:23349320
- ZBTB20 (zinc finger and BTB domain containing 20): IAGP from ClinVar PMID:25741868
- SETBP1: IAGP from ClinVar PMID:25741868
- ATP7B: IAGP from ClinVar PMID:10453196; IAGP from ClinVar PMID:18373411
- ABCB4: IAGP from ClinVar PMID:17726488; IAGP from ClinVar PMID:25741868
- ARID1B: IAGP from ClinVar; IAGP from ClinVar PMID:10361086; IAGP from ClinVar PMID:17576681; 4 more
- ROGDI: IAGP from ClinVar PMID:22424600
- CTLA4: IAGP from ClinVar PMID:25741868
- HIVEP2: IAGP from ClinVar; IAGP from ClinVar PMID:12527760; IAGP from ClinVar PMID:28492532
- COMP: IAGP from ClinVar PMID:25741868
- CTNNB1: IAGP from ClinVar PMID:23033978
- CTNND2: IAGP from ClinVar PMID:25741868
- MT-TL1 (mitochondrially encoded tRNA leucine 1 (UUA/G)): IAGP from ClinVar PMID:10799437
- LBR: IAGP from ClinVar PMID:25741868
- IL1RAPL1: IAGP from ClinVar; IAGP from ClinVar PMID:25741868
- ZBTB18: IAGP from ClinVar; IAGP from ClinVar PMID:25741868
- LIG4: IAGP from ClinVar PMID:11779494
- KCNH1: IAGP from ClinVar PMID:28492532
- BICRA: IAGP from ClinVar PMID:25741868
- ABCC6: IAGP from ClinVar PMID:10811882; IAGP from ClinVar PMID:11536079
- IGFBP3: IEP PMID:17396438
- ROR2: IAGP from ClinVar; IAGP from ClinVar PMID:10932186; IAGP from ClinVar PMID:25741868; 1 more
- OGT: IAGP from ClinVar PMID:25741868
- SMARCAL1: IAGP from ClinVar PMID:11799392; IAGP from ClinVar PMID:25741868
- RAB11A: IAGP from ClinVar PMID:25741868
- NFIA: IAGP from ClinVar; IAGP from ClinVar PMID:25741868
- OPA1: IAGP from ClinVar PMID:17722006
- PHKA2: IAGP from ClinVar PMID:10330341
- TMEM231 (transmembrane protein 231): IAGP from ClinVar PMID:25741868
- GHSR: IAGP from ClinVar PMID:14715843; IAGP from ClinVar PMID:19789204; IAGP PMID:21084395; 1 more
- CBLIF: IAGP from ClinVar PMID:14576042
- TAOK1 (TAO kinase 1): IAGP from ClinVar PMID:25741868
- SLC30A9 (solute carrier family 30 member 9): IAGP from ClinVar PMID:25741868
- ASPM: IAGP from ClinVar; IAGP from ClinVar PMID:19028728
- TUBA1B: IAGP from ClinVar PMID:25741868
- PRKACA: IAGP from ClinVar PMID:25741868
- SLC25A12: IAGP from ClinVar PMID:28492532
- POGLUT1: IAGP from ClinVar PMID:28492532
- TRIP11: IAGP from ClinVar PMID:25741868
- TRAPPC9: IAGP from ClinVar PMID:25741868
- AP4M1: IAGP from ClinVar PMID:17576681; IAGP from ClinVar PMID:24700674
- FBXW11: IAGP from ClinVar PMID:25741868
- PDHA1: IAGP from ClinVar PMID:25741868
- TRPV4: IAGP from ClinVar PMID:25741868
- BPTF: IAGP from ClinVar PMID:25741868
- WDR45: IAGP from ClinVar PMID:27159028
- KCNT1: IAGP from ClinVar PMID:25741868
- TRAPPC11: IAGP from ClinVar PMID:25741868
- PHIP: IAGP from ClinVar; IAGP from ClinVar PMID:25741868
- KDM5C: IAGP from ClinVar; IAGP from ClinVar PMID:15586325; IAGP from ClinVar PMID:25741868; 1 more
- SBDS (SBDS ribosome maturation factor): IAGP from ClinVar PMID:12496757; IAGP from ClinVar PMID:24898207

Genes annotated directly: IAGP from ClinVar (125):
ADAR, ADGRB3, AHDC1, AMMECR1, ANK3, ANKS3, ARID2, BCL11A, BOD1, BRD4, BRPF1, CACNA1D, CCDC120, CHAMP1, CLCN4, CLCN5, CLGN, CLIC4, CLIP1, COG4, COL27A1, COL3A1, COPB1, CPZ, DDX11,
DENND4B, DNAH17, DPRX, DVL3, EDEM3, FANCA, FBRS, FGF18, FITM2, FOXA2, FRMPD4, GABRE, GPD1, GRIN2A, HCFC1, HKDC1, HOOK3, INTS1, ITIH6, KAT6A, KCND1, KMT5B, KPNA4, LAMA1, LINS1,
MBOAT7, MED23, MED24, MSL2, MSTO1, MT-ATP6, MTA3, MTHFR, MXRA5, MYO7B, MYO9A, MYT1L, N4BP2L2, NPRL3, NRP2, NSD2, NSMCE2, NSUN2, OBSCN, OPHN1, OSBP, OXA1L, PAK3, PAX3, PDZRN3,
PHF20, PHF8, PIEZO2, PIK3C2A, PLXNA1, PLXNA3, POLR1A, POLR2E, PORCN, PTPRU, PYGB, RASA3, RBPJ, ROS1, RPL10, RPS23, RUNX1T1, SCAF1, SCN8A, SCYL1, SHANK1, SLC17A5, SLC34A3, SLC38A3, SLC7A8,
SMC3, SPAST, SREBF2, SRPX, STAT5B, SYNE4, SYT12, TAF1, TCOF1, TGDS, TGFBR1, TOMM7, TSPAN7, TTI2, TUBB2A, UBR4, USP24, USP45, USP51, VWCE, WASF1, WDR6, ZFC3H1, ZNF446, ZNF449

Further genes annotated to more specific terms (158):
TKT, ERCC1, RMRP, PNPLA6, PAX8, SLC5A5, GZF1, TNF, GHRHR, PLAG1, RNU4ATAC, FTO, HBB, SPRED2, BMP2, SLC26A7, GATA4, SMC5, NPPC, POLR3GL, TUBB1, H19, MDM2, ADH5, PPP1R15B,
RUNX2, NPC1, ARCN1, EZH2, TSHR-AS1, NKX2-1, ARPC5, DPH1, FOXI1, SDR42E1, DYM, CUX2, PCNT, HPCA, XPA, FLYWCH1, ERCC4, KCNJ10, FOXP2, NGFR, TSHB, FOXE1, TRMT10A, G6PD, ADNP,
XYLT1, TRPM3, GRHL2, DNAAF4, SAMD9, LRRC8C, TRHR, ERCC2, MANF, NEFL, SLF2, TPO, HMGA2, THRA, DLK1, RBBP8, GDF5, EGR1, CUL7, WLS, ERCC6L2, PRIM1, NEFH, CENPT, CPAP,
EEF2, DPH5, SLC26A4, RMP64, PNPLA7, DUOXA2, POLR3K, CRIPT, TBL1X, MYH11, CEP152, DNA2, TBC1D7, RTTN, NSD1, NKX2-5, CCDC8, GH2, IQSEC1, ERCC3, BTK, LHX3, RNPC3, MYH7, POP1,
ADAMTSL4, ADAMTS10, TTF1, PAPPA2, MATN3, SHH, PPARGC1A, DPH2, FOS, ANKRD36, IGFALS, GHRH, FBN3, IGF2, AC109446.2, SPAG17, PRPS1, SLC16A13, ERCC8, SOX3, EXOSC2, IRS4, INHBB, PTHLH, B4GALT7,
ATR, WDR44, DUOX2, ZNF711, DIAPH1, CNP, PAM16, IGSF1, CHN1, GH-LCR, HSPG2, ERCC5, RAB33B, IYD, CLDN9, WDR36, ATP5PD, H4C3, ESCO2, PRICKLE1, OTOF, OBSL1, GORAB, NDE1, GLIS3,
CSH1, ADAMTSL2, FBXL3, CSGALNACT1, BGLAP, DDR2, RYR2, NEFM

Disease: Dwarfism
A genetic or pathological condition that is characterized by short stature and undersize. Abnormal skeletal growth usually results in an adult who is significantly below the average height.
Identifier: DOID:9007661
Synonyms: Nanism; short stature
Parent terms: is a bone development disease; is a endocrine system disease; is a genetic disease
Child terms with annotated genes: congenital hypothyroidism (65); mulibrey nanism (3); Weill-Marchesani syndrome (7); Boomerang dysplasia (1); rapadilino syndrome (1); 3-M syndrome (3); Robinow syndrome (10); Desbuquois dysplasia (3); fibrochondrogenesis (2); isolated growth hormone deficiency (21); Seckel syndrome 1 (3); Seckel syndrome 4 (1); Seckel syndrome 2 (2); Zaki syndrome (1); diphthamide deficiency syndrome (4); Watson syndrome (1); joint laxity, short stature, and myopia (1); otospondylomegaepiphyseal dysplasia, autosomal recessive (2); hypochondroplasia (1); Kniest dysplasia (1); acromesomelic dysplasia (9); Kenny-Caffey syndrome type 2 (2); anauxetic dysplasia (3); AMED syndrome (1); short stature, hearing loss, retinitis pigmentosa, and distinctive facies (1); intellectual developmental disorder with abnormal behavior, microcephaly, and short stature (1); Silverman-Handmaker type dyssegmental dysplasia (1); Dyggve-Melchior-Clausen disease (2); geroderma osteodysplasticum (1); Oliver-McFarlane syndrome (1); metatropic dysplasia (1); parastremmatic dwarfism (1); intellectual developmental disorder with short stature and behavioral abnormalities (1); Aarskog syndrome (1); De Sanctis-Cacchione syndrome (1); spondylometaepiphyseal dysplasia, short limb-hand type (1); spondylometaphyseal dysplasia Megarbane-Dagher-Melike type (1); Silver-Russell syndrome (12); diastrophic dysplasia (2); Cockayne syndrome (10); achondroplasia (19); Growth Hormone Insensitivity with Immune Dysregulation (2); SHORT STATURE, OLIGODONTIA, DYSMORPHIC FACIES, AND MOTOR DELAY (1); SHORT STATURE, MICROCEPHALY, AND ENDOCRINE DYSFUNCTION (1); Microcephalic Osteodysplastic Primordial Dwarfism (6); Growth Retardation, Developmental Delay, Coarse Facies, and Early Death (1); Short Limb Dwarfism Al Gazali Type (1); Microcephaly, Short Stature, and Polymicrogyria with or without Seizures (1); PRIMORDIAL DWARFISM-IMMUNODEFICIENCY-LIPODYSTROPHY SYNDROME (1); Lessel-Kubisch Syndrome (1); Atelosteogenesis Type 3 (1); Short Stature and Microcephaly with Genital Anomalies (1); Short Stature, Facial Dysmorphism, and Skeletal Anomalies with or without Cardiac Anomalies (2); SHORT STATURE WITH MICROCEPHALY AND DISTINCTIVE FACIES (1); Juberg-Hayward Syndrome (2); Tessadori-Bicknell-van Haaften neurodevelopmental syndrome 1 (1); INTELLECTUAL DEVELOPMENTAL DISORDER WITH SHORT STATURE, FACIAL ANOMALIES, AND SPEECH DEFECTS (1); SHORT STATURE-MICROGNATHIA SYNDROME (1); SHORT STATURE, DAUBER-ARGENTE TYPE (1); Macrocephaly/Megalencephaly Syndrome, Autosomal Recessive (1)
